Organism: Homo sapiens
Source: Rat Genome Database disease ontology annotations
Further genes annotated only to more specific terms: 3685
Evidence codes: EXP inferred from experiment; IAGP association of genotype and phenotype; ISO sequence orthology

Genes annotated directly (18):
- FMR1 (fragile X messenger ribonucleoprotein 1): EXP from CTD PMID:20425835
- NOTCH1 (notch receptor 1): EXP from CTD PMID:17849441
- GSTM1 (glutathione S-transferase mu 1): susceptibility, IAGP PMID:22570144
- SIX1 (SIX homeobox 1): EXP from CTD PMID:12834866; ISO PMID:12834866
- FOLR1 (folate receptor alpha): EXP from CTD PMID:20235221
- SLC22A12 (solute carrier family 22 member 12): IAGP PMID:12024214; IAGP PMID:15634722
- COL8A1 (collagen type VIII alpha 1 chain): EXP from CTD PMID:19035365
- RAB27A (RAB27A, member RAS oncogene family): IAGP PMID:12058346
- EYA1 (EYA transcriptional coactivator and phosphatase 1): EXP from CTD PMID:10471511
- TXN (thioredoxin): EXP from CTD PMID:31310794
- GSTT1 (glutathione S-transferase theta 1): susceptibility, IAGP PMID:23873097
- DLL3 (delta like canonical Notch ligand 3): EXP from CTD PMID:17849441
- SLC31A1 (solute carrier family 31 member 1): EXP from CTD PMID:11391004
- SALL1 (spalt like transcription factor 1): EXP from CTD PMID:20127799
- RDH5 (retinol dehydrogenase 5): IAGP PMID:10617778
- KLF4 (KLF transcription factor 4): EXP from CTD PMID:20439457
- MMAA (metabolism of cobalamin associated A): IAGP PMID:15523652
- GRK2 (G protein-coupled receptor kinase 2): EXP from CTD PMID:17008600

Shown not to apply (1):
- MYO5A (myosin VA): no association, IAGP PMID:12058346

Disease: Congenital Abnormalities
Malformations of organs or body parts during development in utero.
Identifier: DOID:9005835
Synonyms: Birth Defect; Birth Defects; Congenital Abnormality; Congenital Defect; Congenital Defects; Deformities
Parent terms: is a Congenital, Hereditary, and Neonatal Diseases and Abnormalities
Child terms with annotated genes: Zaki syndrome (1); chromosomal disease (394); Mayer-Rokitansky-Kuster-Hauser syndrome (9); congenital diaphragmatic hernia (93); thyroid malformation (5); Aicardi syndrome (1); NEURODEVELOPMENTAL DISORDER WITH HYPOTONIA AND VARIABLE INTELLECTUAL AND BEHAVIORAL ABNORMALITIES (3); Amastia (3); Congenital Microtia (63); Urogenital Abnormalities (541); Digestive System Abnormalities (287); Skin Abnormalities (418); Caudal Duplication Anomaly (1); Lymphatic Abnormalities (40); Cardiovascular Abnormalities (1135); Abnormalities, Severe Teratoid (16); Congenital Aural Atresia (2); Musculoskeletal Abnormalities (1986); AICAR Transformylase Inosine Monophosphate Cyclohydrolase Deficiency (1); Mondini Dysplasia (1); Nervous System Malformations (1505); Stomatognathic System Abnormalities (648); Renal and Mullerian Duct Hypoplasia (38); Multiple Abnormalities (1311); Abnormalities, Drug-Induced (5); Respiratory System Abnormalities (62); Eye Abnormalities (378); Laryngeal Cleft (10)
